# IKZF2 (IKAROS family zinc finger 2)

Organism: Homo sapiens
Source: ChEA3 tissue library, prostate
Content: genes co-expressed with the factor in samples of this tissue

Co-expressed genes (300):
INO80D, SOS1, STRN, KLF3, TET2, RESF1, BRWD3, REV1, PARP8, RNF217, ATXN7, SMG1, USP34, TRIM2, GOLGA4, USP53, FAT1, HECA, RGPD6, EXOC6B, PHC3, FRMD4B, UTY, CCSER1, INTS6,
MORC3, GSAP, CRYBG1, STAM2, RASA2, PLA2R1, KDM7A, GAB1, ARAP2, ZNF292, SH3YL1, MAP3K2, NOTCH2NLA, TCP11L2, TAB3, STK17B, RC3H1, USF3, POU5F2, AKAP19, GOLGB1, ANKRD50, APOL6, ZNF493, FMN1,
RNF149, LRRTM2, RNF152, CPLANE1, EPC2, REL, NCOA3, ATAD2B, SLMAP, THADA, FBXO11, RICTOR, BLTP1, RP11-393I2.2, RGPD5, LYST, PLEKHA1, MBD5, ALPK1, KIAA0825, CRYBG3, CFLAR, BAZ2B, AC092881.1, RGS17,
DNAJC10, MTMR10, NIPBL, HYCC2, TLK1, BIRC6, AFF1, ZNF224, BACH1, RP11-453N18.1, BRAF, RP1-37M3.8, RAPGEF2, PGAP1, RORA, GPR18, CHD9, FRYL, DDX17, SHPRH, AHNAK, ATXN1, TIAM2, TIGD1, DYNAP,
ARID1B, ZNF704, CD302, MYO9A, GCC2, LRRC4, ADAM28, DIS3, PSMD10P1, OMG, FBXO32, CDC50B, VPS13C, HOOK3, TYW5, BCL2, DOP1A, BRWD1, DOCK9, ATF7IP, MAML2, LATS1, RALGAPB, NHLRC2, ATP8A1,
UBN2, RP11-274B21.1, LPP, NKTR, PLEKHA5, CREBRF, LRCH1, FER, LHFPL5, KANSL1L, TRIP12, KLF8, FOXO1, TXLNGY, LRP2BP, SERPINA10, PHF3, TRIM13, CCNT2, ZNF587B, ZNF662, TAS2R30, SATB1, CYLD, ZBTB20,
PTPN13, ABCA5, EFCAB13, PAPOLG, PELI1, HELZ, GCNT7, ACVR2B, BCLAF3, TAB2, NLGN4Y, LRRN3, MGAT4A, ZFX, ARHGAP12, SESTD1, CHP2, CBLB, PXYLP1, CDK6, ERV3-1, FBXL2, CLHC1, PDE7A, KMT2A,
ABI2, WDR27, PIKFYVE, AFDN, SP100, ZNF587, SMG1P1, RNF169, CARINH, SETX, FBXL20, RP11-226E21.4, TVP23C, USP45, TBCK, MCM9, MFSD6, RUFY3, DMTF1, B4GALNT2, RP11-123N4.4, HACD4, ZNF708, HIPK3, ZNF197,
RP11-225N10.3, FOXP1, CDKL5, N4BP2L2, ZNF562, INPP4B, CA5B, SMAD4, ZNF117, CEP350, RASGEF1B, ZNF841, ZFP3, PBOV1, LNPEP, ANKAR, PIK3CA, RIMKLB, CPEB2, MACF1, RBM47, GPATCH2L, ZNF264, AGO3, NEDD9,
BMP2K, FAM47E, GK5, AMN1, PHACTR2, CFAP44, CENPC, MCC, HLA-DQA1, STX7, ELK4, RASSF6, TSHZ2, WDFY1, CHD2, ZNF431, RP11-64K7.1, NFKBIZ, GPM6B, CLASP2, VPS36, ZNF621, MTND4P32, SETD2, SYTL4,
TMEM106B, ZNF655, NSUN7, PDLIM5, CLEC2D, FARP1, ARL17B, RPS3P2, RP11-1023L17.1, LRRC1, PCMTD1, MDM4, RP11-33B1.1, SYNE2, RP11-646I6.3, CLK4, KIF13A, ZNF407, DDX60L, ARHGEF38, POC1B, CEP43, NFAT5, RBMS1, AMPD3,
PFN1P2, XRN1, MTND2P2, ARIH1, ZNF586, IL1RAP, PTPN4, PLAGL1, ATP11B, MAP3K4, ZNF507, ELF2, SDR42E1, EIF2AK2, SPDYA, SMAD2, STON1, MTAP, SMG1P3, HTR2B, ADGRA3, MACC1, PARD3B, MED13L, SBF2
